Triton X-100
Homo sapiens, DSigDB

Evidence: PubChem bioassay activity

Targets (4):
- AR (androgen receptor): AR Potency (uM) 8.58226 uM; Potency 9.6295 uM; Potency 11.8832 uM; Potency 12.2321 uM
- CYP19A1 (cytochrome P450 family 19 subfamily A member 1): Potency 26.6032 uM; Potency 43.0132 uM
- NFE2L2 (NFE2 like bZIP transcription factor 2): Ratio Potency (uM) 8.91802 uM; Potency 37.578 uM
- TDP1 (tyrosyl-DNA phosphodiesterase 1): Potency 8.4144 uM; Potency 10.5931 uM
